Gene set: Abnormal Embryonic Epiblast Morphology MP:0003886
Species: Mus musculus
Database: Enrichr library MGI Mammalian Phenotype Level 4 2024
Set type: genes associated with a phenotype
Resource: http://www.informatics.jax.org/

Genes (49):
Acvr1 Acvr1b Adamts9 Apc Apex1 Bmpr2 Borcs6 Cops3 Crb2 Ctnnb1 Dab2 Dido1 Dpy30 Elof1 Exosc1 Fermt2 Fgf8 Fgfr1 Foxd3 Gdf11 Hif1a Hnf1b Ilk Kansl3 L3mbtl2
Mcrs1 Mga Pik3c3 Pofut2 Prickle1 Rab6a Rac1 Rangap1 Rbbp4 Rbm14 Rnf2 Rybp Sall4 Smad1 Smad2 Smad4 Taf10 Taf13 Taf5 Ube2m Usp39 Wnt3 Zc3h4 Zic3
